GO term: RNA polymerase III transcription regulatory region sequence-specific DNA binding
Species: Rattus norvegicus
Database: Gene Ontology annotations
Description: Binding to a DNA region that controls the transcription of a gene by RNA polymerase III. Binding may occur as a sequence specific interaction or as an interaction observed only once a factor has been recruited to the DNA by other factors.
Identifier: GO:0001016
Parent terms: is a transcription cis-regulatory region binding
Child terms with annotated genes: RNA polymerase III cis-regulatory region sequence-specific DNA binding (6)
Aspect: molecular function
Evidence codes: ISO sequence orthology

Genes annotated directly (1):
- Prdx5 (peroxiredoxin 5): enables, ISO

Further genes annotated to more specific terms (6):
- Brf2 (BRF2 general transcription factor 3B subunit)
- Gtf3c2 (general transcription factor IIIC subunit 2)
- Maf1 (MAF1 negative regulator of RNA polymerase III)
- Mtor (mechanistic target of rapamycin kinase)
- Snapc3 (small nuclear RNA activating complex, polypeptide 3)
- Snapc4 (small nuclear RNA activating complex, polypeptide 4)
